Organism: Rattus norvegicus
Source: Gene Ontology annotations
Aspect: biological process
Evidence codes: IBA biological aspect of ancestor; IEA electronic annotation; ISO sequence orthology; ISS sequence or structural similarity

Genes annotated directly (5):
- Thoc5 (THO complex subunit 5): involved in, ISS; ISO
- Il31ra (interleukin 31 receptor A): involved in, IEA; ISO
- Myh9 (myosin, heavy chain 9): involved in, ISS; ISO
- Pde1b (phosphodiesterase 1B): involved in, IEA; ISO
- Pir (pirin): acts upstream of or within, ISO | involved in, IBA

Genes annotated directly: acts upstream of or within, ISO (7):
Csf2, Il3ra, Med1, Il3, Jun, Sp3, Mef2c

Genes annotated directly: involved in, ISO (6):
Bmp4 Fasn Pde2a Pparg Rxra Vegfa

GO term: monocyte differentiation
The process in which a relatively unspecialized myeloid precursor cell acquires the specialized features of a monocyte.
Identifier: GO:0030224
Synonyms: monocyte cell differentiation
Parent terms: is a myeloid leukocyte differentiation; is a mononuclear cell differentiation
